GO term: positive regulation of microglial cell mediated cytotoxicity
Species: Gallus gallus
Database: Gene Ontology annotations
Description: Any process that activates or increases the frequency, rate or extent of microglial cell mediated cytotoxicity.
Identifier: GO:1904151
Synonyms: up regulation of microglial cell mediated cytotoxicity; up-regulation of microglial cell mediated cytotoxicity; upregulation of microglial cell mediated cytotoxicity
Parent terms: is a positive regulation of leukocyte mediated cytotoxicity; is a positive regulation of myeloid leukocyte mediated immunity; is a regulation of microglial cell mediated cytotoxicity
Regulates: positively regulates microglial cell mediated cytotoxicity
Aspect: biological process
Evidence codes: IEA electronic annotation

Genes annotated directly (1):
- STAP1 (signal transducing adaptor family member 1): involved in, IEA
